spermine oxidase activity
Sus scrofa, Gene Ontology annotations

Catalysis of the reaction: H2O + O2 + spermine = 3-aminopropanal + H2O2 + spermidine. Weak activity with N(1)-acetylspermine. The Arabidopsis thaliana enzyme converts norspermine to norspermidine.

Identifier: GO:0052901
Parent terms: is a polyamine oxidase activity
Aspect: molecular function
Evidence codes: IEA electronic annotation

Genes annotated directly (1):
- SMOX (spermine oxidase): enables, IEA
